Organism: Saccharomyces cerevisiae S288C
Source: Gene Ontology annotations
Aspect: biological process
Evidence codes: IBA biological aspect of ancestor; IEA electronic annotation; IGI genetic interaction; IMP mutant phenotype; IPI physical interaction

Genes annotated directly (4):
- GYL1 (Gyl1p): involved in, IGI with GYP5 PMID:15331637; IPI with SEC4 PMID:15331637
- RHO3 (Rho family GTPase RHO3): involved in, IEA
- SFH5 (Sfh5p): involved in, IGI with SEC3 PMID:19477927; IGI with SEC2 PMID:19477927; IGI with SEC8 PMID:19477927; IBA
- SWF1 (palmitoyltransferase SWF1): involved in, IMP PMID:18701706

Further genes annotated to more specific terms (3):
- CDC42 (Rho family GTPase CDC42)
- KIN1 (serine/threonine protein kinase KIN1)
- KIN2 (serine/threonine protein kinase KIN2)

GO term: regulation of exocytosis
Any process that modulates the frequency, rate or extent of exocytosis.
Identifier: GO:0017157
Parent terms: is a regulation of vesicle-mediated transport; is a regulation of secretion by cell
Regulates: regulates exocytosis
Child terms with annotated genes: positive regulation of exocytosis (4)
